Gene set: hsa-miR-1262
Species: Homo sapiens
Database: Harmonizome dataset MiRTarBase microRNA Targets
Description: microRNA 1262. microRNAs (miRNAs) are short (20-24 nt) non-coding RNAs that are involved in post-transcriptional regulation of gene expression in multicellular organisms by affecting both the stability and translation of mRNAs. miRNAs are transcribed by RNA polymerase II as part of capped and polyadenylated primary transcripts (pri-miRNAs) that can be either protein-coding or non-coding. The primary transcript is cleaved by the Drosha ribonuclease III enzyme to produce an approximately 70-nt stem-loop precursor miRNA (pre-miRNA), which is further cleaved by the cytoplasmic Dicer ribonuclease to generate the mature miRNA and antisense miRNA star (miRNA*) products. The mature miRNA is incorporated into a RNA-induced silencing complex (RISC), which recognizes target mRNAs through imperfect base pairing with the miRNA and most commonly results in translational inhibition or destabilization of the target mRNA. The RefSeq represents the predicted microRNA stem-loop. [provided by RefSeq, Sep 2009] (NCBI Entrez Gene Database, 100302279)
Link: http://mirtarbase.mbc.nctu.edu.tw/php/detail.php?mirtid=MIRT035848
Set type: microRNA
Association: target gene-microRNA associations from low-throughput or high-throughput microRNA targeting studies
Measurement: association by data aggregation

Genes (1):
SLC2A1
